cardiac chamber morphogenesis (GO:0003206)
Danio rerio, FishEnrichr library GO Biological Process GeneRIF

Set type: genes linked to the term through PubMed papers that mention both

Genes (9):
nppb pitx2 klf2a nkx2.7 nppa smyd1b nkx2-5 isl1a smad4a
